# MTERF1 (mitochondrial transcription termination factor 1)

Organism: Homo sapiens
Source: ChEA3, GTEx co-expression library
Content: the 300 genes whose expression follows the factor's most closely across GTEx samples

Co-expressed genes (300):
FASTKD3, TEFM, PGBD4, METTL18, BCDIN3D, WDR89, ALG10, YARS2, ZNF619, ZBTB6, GTPBP10, NUP37, MRM2, NOL11, ZNF225, TMEM69, ZCCHC9, DARS2, SMG8, BORA, CHAMP1, ZNF485, PARS2, POP1, MARS2,
MRPL44, SIKE1, UTP23, GTF2H2C, DENR, ZNF557, TRMT10A, DPH5, RMI1, CHAC2, DBR1, MRPS31, PPAT, MGAT2, CENPBD1P, EXO5, PUS7L, POMK, NIPA2, GTF2E1, DNAAF2, METTL2A, SMG1P6, FBXO22, PUS10,
SLX4IP, RIOK2, WDCP, TIMM8A, WDR12, MAP10, CASP3, ALG11, SKP2, MIX23, ALG10B, FSAF1, TRMT10C, KLHL9, FBXO5, FANCB, CTR9, DCPH1, DCLRE1A, ZNF45, WDR36, NDC1, MTDH, MAIP1, THAP1,
KTI12, ZSCAN20, FIGNL1, LCMT2, ZNF480, BOLA2, SAAL1, ERCC8, METTL15, RFC5, BRCC3, TMX1, SNRPE, SLC30A6, INTS13, ZNF813, GTF2H3, DSCC1, MRPL3, RAD54B, ANAPC1, ZNF845, MRPL13, MTIF2, TFB2M,
ZNF674, TIPRL, TMEM186, MED18, PAICS, ZNF765, PTCD2, LSM5, NIF3L1, RFC4, MED20, QNG1, RTCA, ZNF180, SLC7A6OS, TXNDC9, MFAP1, EED, TNPO3, GON7, GEMIN6, PIGF, TRNT1, NME6, MRPL19,
NANP, MED1, OMA1, SLC9A7, DCUN1D5, VPS26C, PSMA5, POLR3K, TAF1A, UTP3, SNRPB2, AP3M1, MCTS1, C8orf76, ABCE1, TMPO, NIFK, NARS2, CSTF1, ZSWIM3, SPTY2D1, ZNF490, TARS1, TMCC1-DT, CNOT7,
FERRY3, DNA2, ZFP69B, BLOC1S4, RPUSD2, POLE2, CHEK1, TIGAR, SHQ1, ZNF84, CENPQ, ZNF724, RPA3, PCNA, MTERF3, LLPH, SCO1, CDC23, HGH1, ERCC6L, GEMIN2, CPSF2, GTF3C3, SHMT2, CYB5R5,
PTRH2, COMMD8, ZNF234, METTL13, EXOSC3, TRIAP1, VRK2, TRMT61B, FANCF, PUDP, PRIM1, VTA1, RAD50, LIPT1, FAM111B, GDPGP1, UBL7-DT, ATIC, SASS6, RBL1, MED31, C1QBP, CMTR2, MITD1, RPL7L1,
ZNF215, CHCHD1, ZNF780A, STAT1, DHX33, PSMA2, DCAF13, EPRS1, LEO1, NCBP1, COX15, NAT1, MED6, NOC3L, C6orf120, RFC3, GART, PDF, MRPS35, SEC24A, ZBED4, METTL4, WDHD1, OSGEPL1, POLR1B,
MTRF1, CENPK, FEN1, TYW5, ZCCHC4, CIAO2A, RMND1, OXSM, MAD2L1, TIGD2, ZNF830, KRR1, RUMY2, YTHDF3, FPGT, ESCO2, SMIM15, IGF2BP3, NRAS, BCL2L12, SGO1, FDXACB1, TGS1, FBXO48, GTF2H2,
TGDS, CCT8, PCLAF, NEIL3, ELAC1, ZNF93, XRCC2, ASB7, ZNF695, GATC, ACTR2, MAGOHB, ABRAXAS2, RUMY4, UMPS, HAUS1, BRCA2, PIF1, CHRNA5, CENPI, LYSMD3, API5, SNRPD1, RAMAC, EXO1,
RPAP3, ASCC3, RAB3GAP2, YME1L1, NAA15, OBI1, LSM6, POLR1G, MTO1, NUSAP1, SMC2, STAM-DT, NUDT6, RAD51AP1, PALB2, TIPIN, ZNF155, WDR3, ZNF816, CENPA, PRR11, PGGT1B, RPL22L1, RBBP5, KNOP1
